Organism: Gallus gallus
Source: Gene Ontology annotations
Aspect: biological process
Evidence codes: IBA biological aspect of ancestor

Genes annotated directly: involved in, IBA (12):
IFNA3, IFNW1, A0A8V0Y5L9, IFNKL1, LOC121106526, A0A8V0YIQ0, LOC768614, LOC100858177, A0A8V0YIF6, A0A8V0Y5K4, A0A8V0XN35, LOC776018

Further genes annotated to more specific terms (5):
- HSPD1 (heat shock protein family D (Hsp60) member 1)
- KIAA1841 (KIAA1841)
- NBN (nibrin)
- NFKBIZ (NFKB inhibitor zeta)
- RNF8 (ring finger protein 8)

GO term: B cell activation involved in immune response
The change in morphology and behavior of a mature or immature B cell during an immune response, resulting from exposure to a mitogen, cytokine, chemokine, cellular ligand, or an antigen for which it is specific.
Identifier: GO:0002312
Parent terms: is a lymphocyte activation involved in immune response; is a B cell activation
Child terms with annotated genes: isotype switching (5)
